Transcription factor: HINFP (histone H4 transcription factor)
Species: Homo sapiens
Database: ChEA3 tissue library, lymphatic
Content: genes co-expressed with the factor in samples of this tissue

Co-expressed genes (300):
BORCS8, L2HGDH, C2orf81, CATSPERG, SLC52A1, PABIR3, ZNF506, TSLIG3C, RNFT2, RP11-307A17.2, P2RX5-TAX1BP3, C4orf36, SEC14L6, SLC35E3, OPRD1, KCNA7, RP11-111M22.2, ZNF527, CTC-281F24.3, ABHD1, C2CD3, PPIAL4G, YWHAQP5, RHD, TMEM78,
COA1, PPP5D1P, CA6, TRMT10B, PCDHB1, AC016712.1, RBM28, RNF222, RP11-586D19.1, MSH5, STAG3L2, DDX50P1, CYB5R5, ZNF26, NOS1, MPV17L, LINC02210, MIR9-1HG, ZDHHC24, HAP1, BNIP3P28, ZBTB25, LRRC57, PDE6A, RP11-503N18.5,
XKR9, MYH7B, PGBD4, METTL21A, MDM4, GSDMA, TMEM116, CFAP97D1, ZNF789, ZNF169, BCL2L15, ZNF791, AC110926.4, CACNG8, XKR6, PEX26, GYG2P1, MRPS17P1, TCEANC2, RAD51D, AGO3, RP11-229P13.2, SAG, PNPLA1, PXMP4,
CNDP1, AP003068.18, ZKSCAN3, HERC2P8, ZNF419, HNRNPA1P54, SLC28A2, FBXL18, SLC5A5, ZNF708, RP1-34L19.1, CYP4F8, RP11-12J10.3, CEACAM22P, TRIM38, KANSL1, EFCAB5, ZNF556, FNBP1P1, TUT4, RABL2B, CYP1A2, ZNF8, HYPK, TRIM73,
SP140L, ZNF99, HERC2P5, TNRC6B, CTD-2521M24.4, MEIOC, GABPB2, CYP3A43, NBR2, DUSP28, FOXL2NB, RP5-1000K24.2, PRR23C, RRP8, RP11-77H9.1, CRYBB2P1, SYNRG, CREG2, CTC-479C5.12, UQCRHL, ZNF674, TMEM154, STPG1, WBP2NL, MLANA,
RP11-386I23.1, ODCP, ZNF430, AC073065.3, PCDHA9, RIPPLY3, ARID1B, MAST3, C12orf76, RP11-44D5.1, TRIM72, PCDHA10, SLC6A20, KRTAP9-6, ZBTB8B, METTL22, PROSER3, KIF6, GALR1, TSSC2, POU5F1B, RP11-169L17.3, PRR19, NPAP1, SHISAL2A,
NCMAP, MOBP, NDUFAF6, RP11-365F18.3, TMEM266, RP11-382D8.5, TYW5, PCBD2, OLA1P3, ZNF568, XPNPEP3, TMPRSS11BNL, BCAS4, EXOG, RPL32P3, IZUMO2, NPFFR1, TERB1, MYLK3, PHC3, GOLGA6L22, CTD-2542C24.2, ASB14, ZFP42, VMAC,
STAG3L3, SLC19A4P, ZNF793, FBXL20, CEP135, HELB, TAMM41, PLA2G2C, ACSF3, POLR2J3, PRR27, SH2D6, SLC9A4, ATP9B, SPDYE3, CYSLTR1, ZNF585A, RP5-961K14.2, TMEM105, SMIM31, ARL17B, HTN3, AGBL4, ABHD18, SPDYE10,
MS4A10, ZNF740, LRTOMT, MGAT4C, PEBP1P3, TRAPPC2, PSMD10P2, RP5-1198O20.5, PRR3, ZNF490, C15orf40, AC005281.1, OGG1, CFAP107, ARRDC5, ARL11, AC008686.1, LPIN1, USF3, AC005176.2, CIBAR1P2, DOCK8, RP11-339B9.1, OR7E94P, PPM1K,
ZC3H8, HLA-DQA1, DCLRE1C, PCSK7, HLA-V, RP11-804M7.1, RP11-346I3.2, CTC-539A10.7, WDR17, WNT9B, CATSPER2, BEND2, NANOG, UBAP1L, PAAF1, SFXN2, ZNF7, RPS2P45, POU5F2, RP11-809N15.3, DMTF1, KDM2B, MED28, ANKLE2, ORC4,
OPA3, C2orf68, SIMC1, STAC2, ZNF66, LRRC74B, RPS6P20, STKLD1, SMG1, GVINP1, FRRS1L, AL136097.1, SLIRP-OT1, AC010886.2, AF111168.1, LRRC37A4P, ZNF157, S100PBP, NPAP1P3, RP11-209M4.1, BCL11A, ACBD7, CRX, BLOC1S6, TBC1D22A,
RSKR, RP11-566K19.12, FCAR, RBM23, AC074019.2, RPS20P22, ANKRD44, RHBG, LINC02898, ZNF620, CLEC2D, HNRNPA3P15, RP11-188C12.2, HPS4, RAD54L2, AC004813.1, LRRD1, ATXN3, INPP5D, AL354828.1, ZNF554, CD300LD, MAP3K15, MPLKIP, CHAF1B
